# hyphal cell wall

Organism: Candida albicans SC5314
Source: Gene Ontology annotations
Aspect: cellular component
Evidence codes: IBA biological aspect of ancestor; IDA direct assay; IMP mutant phenotype

The cell wall surrounding a fungal hypha.

Genes annotated directly (69):
- ADH1 (Adh1p): located in, IDA PMID:26087349; IDA PMID:1383159
- AHP1 (thioredoxin peroxidase): located in, IDA PMID:26087349; IDA PMID:1383159
- ALS1 (adhesin factor ALS1): located in, IDA PMID:18712765 | is active in, IBA
- ALS3 (adhesin ALS3): located in, IMP PMID:19291169; IDA PMID:19291169; IDA PMID:19427882; IDA PMID:21602216; 2 more | is active in, IBA
- ATP1 (F1F0 ATP synthase subunit alpha): located in, IDA PMID:12782322
- C5_02110W_A: located in, IDA PMID:26087349
- CDC19 (pyruvate kinase): located in, IDA PMID:1383159
- CRH11 (transglycosylase): located in, IDA PMID:19555771; IDA PMID:18712765
- CSA1 (Csa1p): located in, IDA PMID:19555771
- CSH1 (Csh1p): located in, IDA PMID:12782322
- CSP37 (Csp37p): located in, IDA PMID:7658300
- DDR48 (DNA damage-responsive protein 48): located in, IDA PMID:1383159
- DOT4 (ubiquitin-specific protease): located in, IDA PMID:12782322
- EBP1 (Ebp1p): located in, IDA PMID:12782322
- ECE1 (candidalysin): located in, IDA PMID:26087349
- ECM33 (Ecm33p): located in, IDA PMID:18712765
- ENO1 (phosphopyruvate hydratase): located in, IDA PMID:26087349; IDA PMID:9043108; IDA PMID:1383159
- FBA1 (fructose-bisphosphate aldolase): located in, IDA PMID:1383159
- GLX3 (glutathione-independent methylglyoxalase): located in, IDA PMID:1383159
- GPH1 (glycogen phosphorylase): located in, IDA PMID:12782322
- GPM1 (phosphoglycerate mutase): located in, IDA PMID:1383159
- HSP12 (Hsp12p): located in, IDA PMID:26087349
- HSP70 (Hsp70 family chaperone): located in, IDA PMID:9043108; IDA PMID:12782322; IDA PMID:1383159
- HSP90 (Hsp90 family chaperone): located in, IDA PMID:12782322
- HWP1 (adhesin factor HWP1): located in, IDA PMID:19555771; IDA PMID:14565982; IDA PMID:15262971
- HWP2 (Hwp2p): located in, IDA PMID:21602216
- HYR1 (Hyr1p): located in, IDA PMID:21602216
- INO1 (inositol-3-phosphate synthase): located in, IDA PMID:1383159
- IPP1 (inorganic diphosphatase): located in, IDA PMID:1383159
- MET15 (bifunctional cysteine synthase/O-acetylhomoserine aminocarboxypropyltransferase): located in, IDA PMID:1383159
- MET6 (5-methyltetrahydropteroyltriglutamate-homocysteine S-methyltransferase): located in, IDA PMID:1383159
- MP65 (putative family 17 glucosidase): located in, IDA PMID:19555771
- PDC11 (indolepyruvate decarboxylase 1): located in, IDA PMID:26087349; IDA PMID:12782322
- PGA30 (Pga30p): located in, IDA PMID:18712765
- PGA4 (1,3-beta-glucanosyltransferase): located in, IDA PMID:18712765
- PGA62 (Pga62p): located in, IDA PMID:19555771
- PGK1 (phosphoglycerate kinase): located in, IDA PMID:26087349; IDA PMID:12782322; IDA PMID:1383159
- PHR1 (Phr1p): located in, IDA PMID:12782322; IDA PMID:21601645; IDA PMID:18712765
- PHR2 (1,3-beta-glucanosyltransferase): located in, IDA PMID:19555771; IDA PMID:18712765
- PLB5 (Plb5p): located in, IDA PMID:21602216
- PRA1 (Pra1p): located in, IDA PMID:12782322; IDA PMID:1398933; IDA PMID:1383159; IDA PMID:19850343
- PST2 (Pst2p): located in, IDA PMID:1383159
- PTH1 (putative phosphatidate cytidylyltransferase): located in, IDA PMID:12787355
- RBT1 (adhesin RBT1): located in, IDA PMID:19555771; IDA PMID:18712765
- RHD3 (Rhd3p): located in, IDA PMID:19555771
- RPL14 (60S ribosomal protein eL14): located in, IDA PMID:26087349
- RPL23A (60S ribosomal protein uL14): located in, IDA PMID:26087349
- RPL38 (60S ribosomal protein eL38): located in, IDA PMID:26087349
- RPS1 (40S ribosomal protein eS1): located in, IDA PMID:26087349
- RPS13 (40S ribosomal protein uS15): located in, IDA PMID:26087349
- RPS14B (40S ribosomal protein uS11): located in, IDA PMID:26087349
- RPS20 (40S ribosomal protein uS10): located in, IDA PMID:26087349
- RPS3 (40S ribosomal protein uS3): located in, IDA PMID:26087349
- SAM2 (methionine adenosyltransferase): located in, IDA PMID:12782322
- SOD4 (Sod4p): located in, IDA PMID:18712765; IDA PMID:31806705
- SOD5 (Sod5p): located in, IDA PMID:21602216; IDA PMID:31806705
- SSA2 (Hsp70 family chaperone): located in, IDA PMID:12782322; IDA PMID:1383159
- TAL1 (sedoheptulose-7-phosphate:D-glyceraldehyde-3-phosphate transaldolase): located in, IDA PMID:26087349
- TDH3 (glyceraldehyde-3-phosphate dehydrogenase (phosphorylating)): located in, IDA PMID:26087349; IDA PMID:12782322; IDA PMID:9573088
- TEF1 (translation elongation factor EF-1 alpha): located in, IDA PMID:12782322
- TEF2 (translation elongation factor EF-1 alpha): located in, IDA PMID:26087349
- TOS1 (Tos1p): located in, IDA PMID:19555771
- TPI1 (triose-phosphate isomerase): located in, IDA PMID:1383159
- TSA1 (thioredoxin peroxidase): located in, IDA PMID:12782322; IDA PMID:16102003; IDA PMID:1383159
- TSA1B (Tsa1bp): located in, IDA PMID:16102003
- UTR2 (Utr2p): located in, IDA PMID:18712765
- WH11 (Wh11p): located in, IDA PMID:26087349
- XYL2 (L-iditol 2-dehydrogenase): located in, IDA PMID:1383159
- YWP1 (Ywp1p): located in, IDA PMID:18712765

Genes annotated directly: is active in, IBA (6):
- ALS2 (Als2p)
- ALS4 (Als4p)
- ALS5 (Als5p)
- ALS6 (Als6p)
- ALS7 (Als7p)
- ALS9 (flocculin)

Identifier: GO:0030446
Parent terms: is a fungal-type cell wall
